Organism: Homo sapiens
Source: Harmonizome dataset PFOCR Pathway Figure Associations 2024
Set type: pathway
Association: protein-pathway associations extracted from figures in published literature
Measurement: association by literature curation

Genes (8):
MLST8, MTOR, PDK1, PTEN, RHEB, RICTOR, TSC1, TSC2

Gene set: PMC2698322__F3
Complex relationship between PI3-K, mTOR and PKB signalling (Pathway Figure Optical Character Recognition, )
Study: PMC2698322
Link: https://pfocr.wikipathways.org/figures/PMC2698322__F3.html
